Organism: Homo sapiens
Source: Human Phenotype Ontology gene annotations

Genes with this phenotype in their diseases (2):
- GNAS (GNAS complex locus): Pseudohypoparathyroidism type 1A (ORPHA:79443, occasional)
- ALMS1 (ALMS1 centrosome and basal body associated protein): Alström syndrome (ORPHA:64, frequent); Alstrom syndrome (OMIM:203800)

Phenotype: Hyperostosis frontalis interna
Bony overgrowth of the internal (endosteal) surface of the frontal bone.
Identifier: HP:0004438
Synonyms: Excessive growth of inner surface of the frontal bone; Hyperostosis of the internal surface of the frontal bone; Overgrowth of the inner surface of the frontal bone
Parent terms: is a Cranial hyperostosis
